Organism: Homo sapiens
Source: Enrichr library Virus-Host PPI P-HIPSTer 2020
Set type: human proteins that interact, or are predicted to interact, with a virus or viral protein
Resource: http://phipster.org/

Genes (40):
YWHAZ, GSK3B, FN1, YWHAQ, PILRB, TERF1, SRC, TRIB3, EP300, SCN2B, CD8B, GRB2, STAT1, NPM1, ITGA4, YWHAH, BAG3, CDK2, TERF2, APP, AP2A1, VSTM2B, YWHAE, VPREB3, YWHAB,
CD7, ICOS, TREM2, JAML, MXRA8, GPA33, YWHAG, SIRPB2, CTLA4, VCAM1, CD101, SFN, CSNK2A1, TRGV3, CD4

Set: Norovirus Hu/GII.6/GZ2010-L96/Guangzhou/CHN/2011 major viral capsid protein (gene: VP1)
